Organism: Homo sapiens
Source: ChEA3 tissue library, muscle
Content: genes co-expressed with the factor in samples of this tissue

Co-expressed genes (300):
NEURL1, KCNJ11, ASB10, RGMA, CBX7, IPO13, MAPK12, DVL1, TADA2B, KCNJ12, PROB1, KCNA7, UBAC1, DYRK1B, PLPP7, LRRC20, ARHGEF10L, ADSS1, ASB16, FOXO4, ATP2A1, MAPT, RNF157, VPS4A, CNKSR1,
SEMA6C, ART1, ATP2B2, ILRUN, SYNPO, TCAP, SCN1B, DUSP26, TRAPPC9, MYLK2, MYBPC2, KIF1C, SEMA4D, COQ8A, POU6F1, FBXW4, THRA, STIM1, CLUH, LRRC14B, DENND4B, PPP1R1A, COX6A2, TMOD4, CAMK2B,
KLHL38, EEF1A2, SMTNL2, FHOD1, PYGM, PEX5, IMPA2, GAMT, EEPD1, PHKG1, PARVB, FXYD1, TCEA3, ANKRD23, RPL3L, PERM1, MAF1, FLII, CRAT, FYCO1, RNF123, RNF10, MYADML2, TBC1D17, RORC,
TMEM52, TNNC2, AGPAT3, KEAP1, MEF2D, ALDH1L1, UBE2D4, TMEM38A, MYOZ3, TFEB, TMEM143, WDTC1, USP19, MLXIP, ZBTB47, PDK2, MACROD1, DMTN, TRIM7, PGM1, RASA4, PEBP4, ACADS, CAMK2A, GPD1,
KCNT1, NOS1, CACNG6, RASA4B, ST3GAL3, LDHD, FEM1A, RPUSD4, SCN4A, SH2B2, FHL3, TEF, ZNF76, PACSIN3, LBX1, NOL3, PACS2, P2RY2, AKAP1, CACNB1, GPR157, CHRNA10, KCNS3, ASB2, ZNRF1,
TRIM54, TMEM201, CAND2, ANK1, SBK1, PGAM2, SHISA4, D2HGDH, KANSL3, MLLT6, SLC29A2, C19orf47, TECR, MN1, PPM1J, BTBD6, ARAF, C22orf39, UCP3, PDE4A, USP2, NLRX1, CUEDC1, MBP, SGCA,
STAT5B, FBXO31, CACNG1, PIP4K2B, OGDH, MKNK2, DEXI, SYPL2, SATB1, TNNI2, ALKBH5, CHCHD10, HJV, PFKFB1, ENO3, MVB12B, JPH1, NFE2L1, CLIC5, CLCN1, LMO1, DUSP29, PLCD3, CARM1, SLC24A3,
CFAP46, HIF1AN, BIN1, PRKN, KBTBD12, ACHE, LINGO4, ATG4D, MAP2K7, RTN2, SPEG, PLCD4, ZNF592, ZNF784, TBX1, MAOB, PGPEP1L, TOM1, SMTNL1, MYOZ1, DUSP13B, OSBPL1A, CCDC69, GYS1, C10orf71,
NRDC, IDH2, NMNAT3, NFATC1, FAM50B, RILP, STAC3, HEXIM2, MAP3K10, CIROZ, ZNF423, PLA2G4F, JSRP1, NKAIN1, ACADVL, TRIP10, RMND5B, TOB2, NATD1, HHATL, STBD1, PPP1R3F, WDR62, DHRS7C, EPS15L1,
ALDH5A1, UBE2QL1, SRRD, UCKL1, AMIGO1, STK25, CTDNEP1, RSAD1, VWA7, ACSS2, NFIX, CACNA1S, UBL4A, DCAF8, TLE2, NDRG2, AGMAT, FAAH, ASB12, SLC25A42, CMBL, TNNT3, GID4, TMEM94, PRKAG3,
PRICKLE3, CNNM4, DUSP3, DNASE1L1, NUDCD3, GOT2, ASB8, TRAK1, EXOC3, MRPL38, FASTK, GUCD1, ANKRD40, SAMM50, CARNS1, KLHL33, PTP4A3, PNPLA7, PRKCQ, CACNA2D3, DOP1B, HADH, MDH2, SLC37A4, FITM1,
DGKZ, NT5C1A, ZNF524, FBXW5, CPT1B, CASTOR3P, DBNDD2, FBP2, ATP5F1D, CPTP, MOB2, FAM220A, ARX, ALDOA, CASQ1, ORAI1, NFIC, S100A1, KBTBD13, HAGH, MARCHF2, ARHGEF15, SETD3, DCAF11, MIEF2

Transcription factor: RXRA (retinoid X receptor alpha)
